ganglion, large intestine
Homo sapiens, Human Reference Atlas ASCT+B tables

Located in: lamina propria; submucosal plexus of Meissner; intermediate layer; submucosal plexus of Henle; myenteric plexus of Auerbach
Organ: large intestine
References: PMID:2618659; https://doi.org/10.1111/j.1440-1827.1989.tb02421.x; PMID:12969318; https://doi.org/10.1034/j.1600-065x.2003.00072.x; PMID:2621148 PMCID:PMC1256735

Gene markers (2):
MAP-2 peripherin

Protein markers (2):
- MAP-2
- peripherin
